# cellular response to L-glutamate (GO:1905232)

Organism: Mus musculus
Source: miEAA, GO Annotations indirect mature

microRNAs (20):
- mmu-miR-152-3p
- mmu-miR-128-3p
- mmu-miR-19b-3p
- mmu-miR-297a-5p
- mmu-miR-669n
- mmu-miR-466l-5p
- mmu-miR-23b-3p
- mmu-miR-452-5p
- mmu-miR-148a-3p
- mmu-miR-466k
- mmu-miR-669c-5p
- mmu-miR-23a-3p
- mmu-miR-148b-3p
- mmu-miR-466d-5p
- mmu-miR-425-5p
- mmu-miR-129-5p
- mmu-miR-466i-5p
- mmu-miR-301b-3p
- mmu-miR-3093-5p
- mmu-miR-541-5p
